microRNA set: serotonin receptor signaling pathway (GO:0007210)
Species: Homo sapiens
Database: miEAA, GO Annotations indirect mature

microRNAs (11):
hsa-miR-135a-5p, hsa-miR-203a-3p, hsa-miR-335-5p, hsa-miR-4251, hsa-miR-4303, hsa-miR-4329, hsa-miR-4699-3p, hsa-miR-510-5p, hsa-miR-580-3p, hsa-miR-6761-5p, hsa-miR-9-5p
